GO term: compact myelin
Species: Sus scrofa
Database: Gene Ontology annotations
Description: The portion of the myelin sheath in which layers of cell membrane are tightly juxtaposed, completely excluding cytoplasm. The juxtaposed cytoplasmic surfaces form the major dense line, while the juxtaposed extracellular surfaces form the interperiod line visible in electron micrographs.
Identifier: GO:0043218
Parent terms: is a cellular anatomical structure; part of myelin sheath
Child terms with annotated genes: Schmidt-Lanterman incisure (6)
Aspect: cellular component
Evidence codes: IBA biological aspect of ancestor; IEA electronic annotation

Genes annotated directly (2):
- MAG (myelin associated glycoprotein): located in, IEA
- MBP (myelin basic protein): is active in, IBA

Further genes annotated to more specific terms (5):
JAM3 MPDZ PALS1 PRKCI SIRT2
